Organism: Homo sapiens
Source: Enrichr library Rummagene signatures
Set type: gene sets mined from supplementary tables of open-access papers
Resource: https://rummagene.com/

Labelled up (163):
PRR11, GINS2, APOA1, DOHH, FUS, CARMIL2, KDM4A, FBP1, HSD17B14, HPGD, NOTCH3, MYO15B, UNC5B, ADAMDEC1, GSTA2, TTR, APOA5, CRLF2, AMACR, GPR62, EPHB3, HGF, DHRS4L1, ALPL, IL20RA,
DHRS4, MEST, APOC3, ADAMTS16, GC, CIRSR, MAT1A, SETD5, ASPG, BRCA2, CYP2E1, CMYA5, GPR88, PYGO1, AHRR, ASGR1, APOF, AHSG, CCNO, TRAPPC8, ALDOB, APOE, FST, NELFA, PLK1,
SLC30A3, ATF3, PHF1, ABHD3, NGFR, LTBP4, ACD, STX2, RAB36, DLEC1, CLEC3B, FOLR2, TCEAL5, GADD45B, SLC25A19, PCBP4, AMBP, FABP1, DDIT4, SPACA6, MFSD6L, APOC2, DHRS4L2, RAB15, CKLF,
ID3, TAPT1, DNAL4, RBP4, COL9A2, CACNG7, MAPKAPK3, ADGRL4, SLC27A3, GSTA3, SAMD5, VTN, NCOR2, FGG, INMT, CUTA, ASGR2, PIM3, CLEC11A, SLC52A3, PIGR, HMGCS2, CACNA1A, GSTA1, MFAP2,
EML2, RGN, KCNE4, PMS1, WNT16, SOCS1, CROCC, LMCD1, JUP, C4A, MCU, ERN2, C4B_2, AGK, APOA2, IRS1, SCN7A, ATG16L2, FXR2, SLC22A3, GFRA1, MBL2, F2, CBLC, SLC26A7,
ECHDC2, PCK1, DQX1, FGA, ALB, ADCY6, SLC27A5, ATOH8, RGS5, CEBPA, FOLR3, FGB, TYRO3, TBXA2R, ATP12A, APOC4, PHLDA3, PLEKHG5, APOD, ZGRF1, PPP1R26, CYP26B1, CARD10, PLG, C4B,
GLDN, APOC1, GSTA5, COPG2, ZFC3H1, DNAAF5, FTCD, SOX9, TDO2, ENTPD3, ID4, NKD1, DEAF1

Set: PMC10243819-jciinsight-8-165024-s082.xlsx-signature To Be Mimicked-Up Genes
Study: PMC10243819
